# GO0016409 palmitoyltransferase activity

Organism: Mus musculus
Source: miEAA, miRWalk GO mature

microRNAs (5):
- mmu-miR-181a-5p
- mmu-miR-30e-5p
- mmu-miR-34b-5p
- mmu-miR-425-5p
- mmu-miR-9-5p
